Transcription factor: SATB1 (SATB homeobox 1)
Species: Homo sapiens
Database: TFLink, small- and large-scale evidence

Targets (174):
ANGEL1, AXIN2, RPS12, VAMP1, TMCO4, UPK3A, MKI67, TCF7, SEPTIN1, CNOT6L, MSL2, SEMA4B, LTA4H, ZNF746, CLPTM1, SPARC, FBF1, PREPL, CDC40, BTBD7, HIPK4, OR6B2, ELOVL2, IFT81, CAMKMT,
TAF6, MYL12A, UNC79, MIDN, OSTC, CLU, CDCA7, LRSAM1, STX8, MROH8, CCNY, IL5, SACK1G, MTREX, HECTD2, CENPS-CORT, DLEC1, FRMPD1, PRPF38B, HNRNPAB, PAXBP1, CBX3, TRIM52, CCDC28A-AS1, MAP3K6,
PCBP2, RGS5, MAD1L1, CYBB, WASF1, CDH11, SPI1, HEATR1, PCDHGA3, USP53, RHOT1, TIMM50, TK2, CR2, DYNC1LI2, UBTF, CFAP298-TCP10L, IL2, RHOF, SEPTIN7, CD8B, ADAM19, SLC38A2, ACO2, HDLBP,
DHX30, CTH, SLC34A1, STON2, IL2RA, CHMP6, RIOK2, DTNB, CCDC13, CXXC1, PET117, ZMYM3, RPLP1, RGS14, CD8A, GATA3, TBC1D2, RPL32, GORASP2, STAMBPL1, KDM5D, RPS2, IFT140, KAT14, DCXR,
TEC, FBRS, HDAC1, ZNF48, SMAD6, LIME1, GDI2, SLC35B2, RAB11A, INO80C, UMPS, DHX29, RABL6, IREB2, CCDC183, WASL, COBL, OGA, ZFP62, BTNL8, STRC, TMX4, DPP3, BICD1, LIN9,
STX11, RRAGB, HSPA5, DISP3, H3-3A, NSD2, CFAP298, TICAM2, PDZD2, ZNF706, RWDD1, RNF187, DNM1L, FRG1, IL4, UBE2J1, UBE3A, PHF5A, CPNE1, ARID2, CENPS, TRGJP1, MFF, NECAP2, PDGFB,
CFAP52, OTX2, KIF21A, CPSF1, TM9SF1, SLC6A6, RPN2, ARID5B, DBF4B, PCMTD2, LEMD1, CNPY4, SNX16, OTUD7B, CDK4, ALKBH3, FBXL14, ANLN, KATNA1, SUMO2, HBE1, BCL2, COPS2, TRAPPC10
